CBX2 (chromobox 2)
Homo sapiens, ChEA3 tissue library, cervix

Content: genes co-expressed with the factor in samples of this tissue

Co-expressed genes (300):
ANKRD13B, UBE2O, ADAMTSL5, STRA13, TSEN54, UNC119, ADM5, KMT5C, ZGLP1, MNX1, NAA80, METTL26, REPIN1, SLC25A39, ICAM5, PGP, SLC25A22, CBX8, FGFR4, ALG3, CBS, TMEM161A, THOP1, PARP3, CCDC137,
PRRT1, AMH, MAP2K7, ASIC3, ULK3, NR2F6, AUP1, EPOP, DAZAP1, MRPL38, SEMA3B, ABCD1, EPOR, SCRN2, SETD1A, CCNO, TRABD, HYAL3, RHOT2, UNK, GRIN1, PYCR1, DRC4, AGAP3, TMEM94,
IL27RA, FLYWCH1, BEGAIN, AXIN1, PKDCC, TNFSF9, HSD17B1P1, OGFR, ZNF628, SARS2, SSBP4, GCGR, PCSK4, ZNF598, FBXL16, CLDND2, MLST8, NCLN, TNK1, TEAD4, ZDHHC8, HOXC6, UBALD1, NSMF, PWWP2B,
DECR2, CCER2, DCAF15, C6orf136, TRMT1, SOX12, IFRD2, RGL3, ASPNAT, MCIDAS, ANO8, KREMEN2, MAP3K10, TMEM259, PELP1, LDHD, DDX54, CNNM3, DNAAF3, FAM131C, MOGS, CBX4, ZIC2, RASSF7, CASKIN2,
PPFIA3, MMP15, INO80E, MPV17L2, PPT2, TJAP1, GTPBP3, TMEM132A, LRRC45, SMAD6, PKN3, CRYBB3, NPDC1, PPAN, GALNS, HDHD3, TRIM65, MEF2B, IMPDH1, FAM174C, TAF1C, RAB40C, QRICH1, ATP13A1, RFNG,
ST6GALNAC4, EFNA3, HYAL2, PAQR4, PDE6G, RRP1, SMIM45, YIF1B, FRS3, AKAP17A, GRIN2D, RAC3, SCAP, GCAT, OTX1, PTPN23, COMTD1, DNAJA3, RHBDL1, SAPCD2, ERCC2, HOXC9, KRTAP5-1, DCXR, FSTL3,
LTBR, HYAL1, IGSF8, GATA2, CLUH, ATN1, LGALS3BP, AGER, MRPL4, MCAT, ESRP2, ZNF692, DNMT3B, ACD, DEAF1, HIC2, CRTC2, REXO1, SIRT7, CDR2L, ABTB2, FBXO41, TAFAZZIN, SCARB1, TLX3,
CLDN15, RRP9, ATG4D, USP21, INPP5J, CDK10, DHX30, PACSIN3, ABCA2, FAM222A, CEP131, RP4-583P15.15, NLRX1, FAM229A, BRAT1, PLPPR2, ZNF653, CDK18, C19orf73, RNF44, GAS2L1, DOT1L, PEX5, CC2D1A, CYBA,
STX10, B4GALT3, SAP25, PDXP, YJEFN3, HOXD9, CHKB-CPT1B, B4GALT2, FXR2, HOXB5, TRIP6, PEMT, ARRDC2, ATXN7L2, RP11-5A19.5, DMPK, CTU1, SLC4A2, HOXC11, TCAP, INPP5E, RPUSD1, TMEM147, ZNF296, SNAPC4,
RNF126, PRR14, PIEZO1, GPS1, TMEM89, WHRN, MATK, NDOR1, PLEKHH3, PAQR6, SMPD2, ANKRD23, DDA1, PWP2, RTN4RL2, SLC26A6, FASTK, SNRNP70, ASPHD1, ROGDI, ZNF276, CTAG2, FBXL15, FHOD1, HSF4,
DPH2, SELENOO, ADAM15, PTGES2, CAMSAP3, CYP2D8P, CD320, BSG, DPP7, FBRSL1, ZNF213, SDF2L1, RPRM, ENTREP3, MAPK7, PIH1D1, FBXL6, LLNLR-304A6.2, SPSB3, PPOX, PNPLA2, BGLAP, NMRAL1, NPRL3, C1QTNF12,
TRPM2, BAHCC1, MADCAM1, CDC34, DUSP8, SOX18, CAPN15, GORASP1, MLF2, MBOAT7, FCHO1, COQ8A, NPTX1, HEY2, HDAC10, IRF2BP1, TMEM115, B4GALNT4, TRAF7, DLX3, TRAP1, MAP1S, DUSP9, P3H4, VARS1
